# dyschromatosis, ichthyosis, deafness, and atopic disease

Organism: Drosophila melanogaster
Source: Alliance of Genome Resources disease annotations
Evidence codes: IEA electronic annotation

A syndrome characterized by generalized hyperpigmentation with hypopigmented spots, ichthyosis, sensorineural hearing loss, atopic dermatitis, asthma, and allergic rhinitis that has material basis in compound heterozygous mutation in the OSBPL2 gene on chromosome 20q13.

Associated genes (1):
- CG3860 (uncharacterized protein): implicated via orthology, IEA based on OSBPL2 (Hsa)

Identifier: DOID:0070723
Synonyms: DIDA
Parent terms: is a autosomal recessive disease; is a syndrome
